GO term: rDNA heterochromatin formation
Species: Candida dubliniensis CD36
Database: Gene Ontology annotations
Description: The formation of heterochromatin at ribosomal DNA, characterized by the modified histone H3K9me3.
Identifier: GO:0000183
Synonyms: rDNA heterochromatin assembly
Parent terms: is a facultative heterochromatin formation; part of nucleolar chromatin organization
Aspect: biological process
Evidence codes: IEA electronic annotation

Genes annotated directly (2):
- HDA1 (histone deacetylase): acts upstream of or within, IEA
- CD36_82750 (uncharacterized protein): acts upstream of or within, IEA
